Organism: Candida albicans SC5314
Source: Gene Ontology annotations
Aspect: cellular component
Evidence codes: IBA biological aspect of ancestor; IEA electronic annotation

Genes annotated directly (1):
- CAALFM_C306760WA (uncharacterized protein): part of, IEA

Genes annotated directly: part of, IBA (6):
- CAALFM_C104040CA (RNA-binding RNA processing protein)
- CAALFM_C110950CA (protein kinase)
- ENP1 (snoRNA-binding rRNA-processing protein)
- HBR3 (rRNA-binding endoribonuclease)
- LTV1 (Ltv1p)
- RIO2 (protein kinase)

Further genes annotated to more specific terms (2):
NOC4 NOP14

GO term: preribosome, small subunit precursor
A preribosomal complex consisting of 20S pre-rRNA, ribosomal proteins including late-associating small subunit proteins, and associated proteins; a precursor of the eukaryotic cytoplasmic small ribosomal subunit.
Identifier: GO:0030688
Parent terms: is a preribosome
Child terms with annotated genes: Noc4p-Nop14p complex (2)
